Organism: Homo sapiens
Source: Harmonizome dataset GO Biological Process Annotations 2015
Set type: biological process

Genes (97):
ADD1, ADD2, ANKRD27, ARFGEF1, AVIL, BIRC2, CAPG, CAPZA1, CAPZA2, CAPZA3, CAPZB, CDC42, CLIP3, CLU, CRBN, CTNNBIP1, DDX3X, DKK1, DMTN, DNAJC15, EIF4EBP1, EML2, EPS8, FHOD3, FKBP4,
GSK3B, GSN, H3-4, HEY2, HMGB1, IFT54, INPP5J, INS, INSIG1, KANK1, KIF14, LCMT1, LDLRAD4, LMO4, LMOD1, LMOD2, LMOD3, MAP3K7, MAPRE1, MYADM, OPRD1, PARK7, PEX14, PEX5, PFN1,
PFN2, PMEPA1, PPM1A, PRKCD, PRKCZ, PSEN2, PTGER4, RAF1, RDX, SAR1A, SCIN, SIRT2, SLIT2, SMAD6, SNCA, SORL1, SOST, SPTA1, SPTAN1, SPTB, SPTBN1, SPTBN2, SPTBN4, SPTBN5, SRC,
STMN1, STMN2, SVIP, TBCD, TBX20, THRA, TMC8, TMOD1, TMOD2, TMOD3, TMOD4, TMSB10, TMSB4X, TMSB4Y, TRIM9, TRIOBP, TWF1, TWF2, VDAC2, VIL1, VILL, XAF1

Gene list: negative regulation of protein complex assembly
Any process that stops, prevents, or reduces the frequency, rate or extent of protein complex assembly. (Gene Ontology, GO_0031333)
Link: http://amigo.geneontology.org/amigo/term/GO:0031333
